microRNA set: regulation of cytokine production involved in immune response
Species: Mus musculus
Database: miEAA, miRPathDB GO Biological process mature

microRNAs (6):
- mmu-miR-378a-3p
- mmu-miR-152-3p
- mmu-miR-1960
- mmu-miR-148b-3p
- mmu-miR-509-5p
- mmu-miR-148a-3p
